Relations of Homo sapiens PDE3B in MSigDB transcription factor motif sets, through Pathway Commons

PDE3B has its expression controlled by CBFA2T2; CBFA2T3; CEBPA; CEBPB; FOXA1; FOXO4; GATA1; GATA6; HNF4A; MYB; POU3F2; PRRX2; RUNX1; SRY; STAT5A; STAT6; ZEB1.